NKX6-2 (Homo sapiens): relations recorded in MSigDB transcription factor motif sets

NKX6-2 has its expression controlled by E2F1; GATA1; KAT2B; MYOD1; MYOG; PCBP1; SRF; TCF3.